Disease: autosomal dominant hypocalcemia 2
Species: Rattus norvegicus
Database: Alliance of Genome Resources disease annotations
Description: An autosomal dominant hypocalcemia that has material basis in heterozygous mutation in the G protein subunit alpha 11 gene (GNA11) on chromosome 19p13.
Identifier: DOID:0090108
Synonyms: HYPOC2
Parent terms: is a autosomal dominant hypocalcemia
Evidence codes: IEA electronic annotation

Associated genes (1):
- Gna11 (G protein subunit alpha 11): implicated via orthology, IEA based on GNA11 (Hsa), Gna11 (Mmu)
